Anp32e (acidic nuclear phosphoprotein 32 family member E)
Mus musculus, TransmiR v3, ChIP-seq

Level 1: binding at a predicted promoter (1):
mmu-mir-101c
